# telomeric loop disassembly

Organism: Mus musculus
Source: Gene Ontology annotations
Aspect: biological process
Evidence codes: IBA biological aspect of ancestor; IDA direct assay; IEA electronic annotation; IMP mutant phenotype; ISO sequence orthology

The telomere maintenance process in which telomeric loops are disassembled to permit efficient telomere replication.

Genes annotated directly (1):
- Rtel1 (regulator of telomere elongation helicase 1): involved in, IDA PMID:22579284; IMP (happens during mitotic S phase) PMID:24115439; IBA; IEA; 1 more

Further genes annotated to more specific terms (8):
Terf1 Pot1a Terf2 Recql4 Wrn Pot1b Blm Slx4

Identifier: GO:0090657
Synonyms: T loop disassembly; t-loop disassembly
Parent terms: is a telomere maintenance
Child terms with annotated genes: telomeric D-loop disassembly (9)
